Gene list: Submucosa
Species: Homo sapiens
Database: Enrichr library Jensen TISSUES
Set type: genes or proteins expressed in a tissue or cell type
Resource: http://tissues.jensenlab.org/

Genes (51):
ACHE, ANO1, ATP12A, ATP4A, CALB1, CALB2, CD34, CD4, CD79A, CD8A, CEACAM5, CHAT, CHGA, CMA1, EDNRB, ELAVL3, ENO2, FLG2, GAL, GAST, GRP, HBA1, HTR3A, HTR7, IL5,
KIT, KNG1, KRT7, MME, MUC2, MUC5AC, MUC6, NPS, NPY, PDGFRA, PDPN, PYY, SCN10A, SEMA5A, SERPING1, SST, SYP, TAC1, TACR1, TH, TNF, TP53, UCHL1, VIP, WWOX,
XK
